EMD (Homo sapiens): relations recorded in curated interaction databases (part 2 of 2)

EMD interacts with PAK5 (IntAct/BioGRID) [PMID 25416956]; PALD1 (BioGRID) [PMID 34079125]; PAN2 (BioGRID) [PMID 23398456]; PANX1 (BioGRID) [PMID 34079125]; PARP16 (IntAct/BioGRID) [PMID 24981860, 34079125]; PAXIP1 (BioGRID) [PMID 22990118]; PCGF2 (BioGRID) [PMID 19727227]; PCM1 (BioGRID) [PMID 35384245]; PDCD4 (BioGRID) [PMID 17620012]; PDE3A (BioGRID) [PMID 33961781]; PDE3B (BioGRID) [PMID 34079125]; PDHA1 (IntAct/BioGRID) [PMID 29128334]; PDXDC1 (BioGRID) [PMID 34079125]; PDZD8 (BioGRID) [PMID 34079125]; PGRMC1 (BioGRID) [PMID 34079125]; PGRMC2 (BioGRID) [PMID 34079125]; PHB1 (BioGRID) [PMID 27025967]; PHGDH (IntAct) [PMID 28877994]; PIGU (BioGRID) [PMID 34079125]; PIMREG (IntAct/BioGRID) [PMID 32296183]; PKMYT1 (BioGRID) [PMID 34079125]; PKN3 (IntAct/BioGRID) [PMID 32707033]; PLEKHA4 (BioGRID) [PMID 31091453]; PLEKHA7 (IntAct) [PMID 28877994]; PLGRKT (IntAct) [PMID 29568061].
EMD interacts with PLK1 (BioGRID) [PMID 34079125]; PLXNB2 (BioGRID) [PMID 34079125]; PML (BioGRID) [PMID 34795231]; PNPLA6 (BioGRID) [PMID 23443559]; POLR2A (BIND) [PMID 15899964]; POLRMT (BioGRID) [PMID 34079125]; POM121 (BioGRID) [PMID 34079125]; POM121C (BioGRID) [PMID 34079125]; POR (BioGRID) [PMID 34079125]; PPAN (BioGRID) [PMID 34079125]; PPEF1 (IntAct/BioGRID) [PMID 28330616]; PPP1CC (BioGRID) [PMID 30344098]; PREB (BioGRID) [PMID 34079125]; PRKDC (DIP/BioGRID) [PMID 21346760, 23443559]; PRKN (BioGRID) [PMID 32929329, 35256949]; PRMT1 (BioGRID) [PMID 34728620]; PRPF6 (BioGRID) [PMID 34079125]; PSME1 (BioGRID) [PMID 12755701]; PTEN (BioGRID) [PMID 31685992, 32249768]; PTPN1 (BioGRID) [PMID 28675297, 32877691, 34079125]; PTPN2 (BioGRID) [PMID 34079125]; PTRH2 (BioGRID) [PMID 29568061]; PXMP2 (BioGRID) [PMID 34079125]; PXN (BIND) [PMID 15163412]; RAB11A (IntAct/BioGRID) [PMID 29568061, 34079125, 37232246].
EMD interacts with RAB25 (BioGRID) [PMID 37232246]; RAB35 (BioGRID) [PMID 34079125]; RAB3B (BioGRID) [PMID 34079125]; RAB3GAP1 (BioGRID) [PMID 34079125]; RAB3GAP2 (BioGRID) [PMID 34079125]; RAB4A (BioGRID) [PMID 34079125, 37232246]; RAB5A (IntAct/BioGRID) [PMID 29568061, 34079125]; RAB5C (BioGRID) [PMID 34079125]; RAB7A (BioGRID) [PMID 34079125, 34432599]; RAB9A (IntAct/BioGRID) [PMID 29568061, 34079125]; RABL3 (BioGRID) [PMID 34079125]; RAC1 (BioGRID) [PMID 31871319]; RAC2 (BioGRID) [PMID 31871319]; RAC3 (BioGRID) [PMID 31871319]; RAF1 (IntAct/BioGRID) [PMID 25852190, 31980649, 36244648]; RALBP1 (IntAct/BioGRID) [PMID 31980649]; RB1CC1 (BioGRID) [PMID 34226595]; RBL1 (BIND/BioGRID) [PMID 11799066, 17620012]; RBL2 (BIND) [PMID 11799066, 15525513]; RC3H2 (BioGRID) [PMID 30209976]; RCHY1 (BioGRID) [PMID 34091597]; RCOR1 (BioGRID) [PMID 17620012]; RECQL4 (BioGRID) [PMID 29229926]; REEP2 (BioGRID) [PMID 34079125]; REEP4 (BioGRID) [PMID 34079125].
EMD interacts with REEP5 (BioGRID) [PMID 34079125]; REL (IntAct/BioGRID) [PMID 32296183]; RET (IntAct/BioGRID) [PMID 35384245]; RETREG1 (BioGRID) [PMID 34079125]; RHBDD1 (BioGRID) [PMID 31177093]; RHBDF2 (BioGRID) [PMID 31177093]; RHOA (BioGRID) [PMID 31871319]; RHOC (BioGRID) [PMID 31871319]; RHOD (BioGRID) [PMID 31871319]; RHOF (BioGRID) [PMID 31871319]; RHOG (BioGRID) [PMID 31871319]; RINT1 (BioGRID) [PMID 34079125]; RIPK4 (IntAct/BioGRID) [PMID 26972000]; RMDN3 (BioGRID) [PMID 32877691]; RNASEH1 (IntAct/BioGRID) [PMID 32296183]; RND2 (BioGRID) [PMID 31871319]; RNF113A (BioGRID) [PMID 35819319]; RNF123 (BioGRID) [PMID 29676528]; RNF157 (BioGRID) [PMID 28655764]; RNF185 (BioGRID) [PMID 32738194]; RNF2 (BioGRID) [PMID 24457600]; RNF31 (BioGRID) [PMID 27545878]; RNF4 (BioGRID) [PMID 29180619]; RNF43 (BioGRID) [PMID 34702444, 35676246]; ROR2 (IntAct/BioGRID) [PMID 35384245].
EMD interacts with ROS1 (IntAct/BioGRID) [PMID 35384245]; RPN1 (IntAct/BioGRID) [PMID 28877994, 34079125, 35271311]; RPN2 (BioGRID) [PMID 34079125, 35271311]; RPRD1B (IntAct) [PMID 28877994]; RPS6 (IntAct/BioGRID) [PMID 29568061]; RPSA (IntAct) [PMID 28877994]; RRBP1 (IntAct/BioGRID) [PMID 28877994, 34079125]; RRP1B (IntAct) [PMID 20926688]; RSPRY1 (IntAct) [PMID 28877994]; RTN1 (BioGRID) [PMID 34079125]; RTN3 (BioGRID) [PMID 34079125]; RTN4 (BioGRID) [PMID 34079125]; RUFY1 (BioGRID) [PMID 36282215]; RXRA (BioGRID) [PMID 27684187]; SAFB (IntAct) [PMID 28877994]; SAP130 (BioGRID) [PMID 17620012]; SAP18 (BioGRID) [PMID 17620012]; SAR1A (BioGRID) [PMID 35844135]; SAR1B (BioGRID) [PMID 35844135]; SCAMP1 (BioGRID) [PMID 35271311]; SCD5 (BioGRID) [PMID 34079125]; SCFD1 (BioGRID) [PMID 34079125]; SCYL1 (BioGRID) [PMID 34079125]; SDC4 (IntAct) [PMID 28877994]; SEC13 (IntAct) [PMID 28877994].
EMD interacts with SEC16A (BioGRID) [PMID 23443559, 34079125]; SEC22B (BioGRID) [PMID 34079125]; SEC23A (IntAct) [PMID 28877994]; SEC23B (IntAct) [PMID 28877994]; SEC23IP (BioGRID) [PMID 34079125]; SEC24A (BioGRID) [PMID 34079125]; SEC24B (BioGRID) [PMID 34079125]; SEC24C (IntAct) [PMID 28877994]; SEC31A (BioGRID) [PMID 34079125]; SEC61B (BioGRID) [PMID 34079125, 35271311]; SEC62 (BioGRID) [PMID 34079125]; SEC63 (BioGRID) [PMID 33957083, 34079125]; SEH1L (IntAct) [PMID 28877994]; SEMA7A (IntAct) [PMID 28877994]; SENP1 (BioGRID) [PMID 34079125]; SENP2 (BioGRID) [PMID 34079125]; SEPHS1 (IntAct) [PMID 28877994]; SEPTIN2 (IntAct) [PMID 28877994]; SEPTIN7 (IntAct) [PMID 28877994]; SERPINH1 (IntAct) [PMID 28877994]; SET (IntAct) [PMID 28877994]; SETD1A (IntAct) [PMID 28877994]; SF1 (IntAct) [PMID 28877994]; SFPQ (IntAct) [PMID 28877994]; SGF29 (IntAct) [PMID 28877994].
EMD interacts with SGTA (IntAct) [PMID 28877994]; SH3GL1 (IntAct) [PMID 28877994]; SH3GL2 (IntAct/BioGRID/HPRD) [PMID 16169070]; SH3GL3 (IntAct/BioGRID/HPRD) [PMID 16169070]; SH3KBP1 (IntAct) [PMID 28877994]; SHARPIN (BioGRID) [PMID 28775156]; SHKBP1 (IntAct) [PMID 28877994]; SIK2 (IntAct/BioGRID) [PMID 25852190]; SIKE1 (BioGRID) [PMID 17620012]; SINHCAF (BioGRID) [PMID 22865885]; SIPA1L3 (IntAct) [PMID 28877994]; SLBP (IntAct) [PMID 28877994]; SLC12A2 (BioGRID) [PMID 34079125]; SLC15A3 (IntAct/BioGRID) [PMID 30833792]; SLC16A11 (IntAct) [PMID 28666119]; SLC25A1 (BioGRID) [PMID 34079125]; SLC25A3 (BioGRID) [PMID 34079125]; SLC25A46 (BioGRID) [PMID 32877691]; SLC30A6 (BioGRID) [PMID 34079125]; SLC33A1 (BioGRID) [PMID 34079125]; SLC4A7 (BioGRID) [PMID 34079125]; SLC9A1 (BioGRID) [PMID 34079125]; SLMAP (BioGRID) [PMID 34079125]; SMARCB1 (BioGRID) [PMID 17620012]; SMARCC1 (BioGRID) [PMID 17620012].
EMD interacts with SMARCC2 (BioGRID) [PMID 17620012]; SMCR8 (BioGRID) [PMID 34079125]; SMN1 (IntAct) [PMID 28877994]; SMN2 (IntAct) [PMID 28877994]; SMPD4 (BioGRID) [PMID 34079125]; SMTN (IntAct) [PMID 28877994]; SMU1 (BioGRID) [PMID 22939629]; SNAP29 (BioGRID) [PMID 34079125]; SNAP47 (BioGRID) [PMID 34079125]; SND1 (BioGRID) [PMID 34079125]; SNRNP200 (BioGRID) [PMID 23443559]; SNRNP70 (IntAct) [PMID 28877994]; SNRPD1 (BioGRID) [PMID 34079125]; SNW1 (IntAct) [PMID 28877994]; SNX19 (BioGRID) [PMID 34079125]; SNX9 (IntAct) [PMID 28877994]; SOAT1 (IntAct/BioGRID) [PMID 29128334, 34079125]; SORBS1 (IntAct) [PMID 28877994]; SORBS2 (IntAct) [PMID 28877994]; SOWAHB (IntAct/BioGRID) [PMID 32296183]; SOX2 (IntAct/BioGRID) [PMID 35140242]; SOX6 (IntAct/BioGRID) [PMID 35140242]; SP1 (IntAct/BioGRID) [PMID 35140242]; SP7 (IntAct/BioGRID) [PMID 35140242]; SPINT1 (IntAct) [PMID 28877994].
EMD interacts with SPRTN (BioGRID) [PMID 33567341]; SPTA1 (BioGRID) [PMID 16889989]; SPTAN1 (IntAct/BioGRID) [PMID 17620012, 28877994]; SPTBN1 (IntAct) [PMID 28877994]; SPTLC1 (BioGRID) [PMID 34079125]; SQSTM1 (IntAct) [PMID 28877994]; SRC (IntAct/BioGRID) [PMID 19789182, 28877994]; SRP54 (BioGRID) [PMID 34079125]; SRP72 (BioGRID) [PMID 34079125]; SRPRA (BioGRID) [PMID 34079125]; SRPRB (BioGRID) [PMID 34079125]; SRRM2 (IntAct) [PMID 28877994]; SRRT (IntAct) [PMID 28877994]; SSB (BioGRID) [PMID 17620012]; SSMEM1 (IntAct/BioGRID) [PMID 32296183]; SSR1 (IntAct/BioGRID) [PMID 28877994, 34079125]; ST7 (BioGRID) [PMID 29395067, 34079125]; STBD1 (BioGRID) [PMID 34079125]; STIM1 (BioGRID) [PMID 34079125]; STIM2 (BioGRID) [PMID 34079125]; STIP1 (BioGRID) [PMID 33239621]; STK32C (IntAct/BioGRID) [PMID 32707033]; STOML2 (IntAct) [PMID 28877994]; STON2 (IntAct) [PMID 28877994]; STT3A (BioGRID) [PMID 34079125].
EMD interacts with STT3B (BioGRID) [PMID 34079125, 35271311]; STX18 (BioGRID) [PMID 34079125]; STX1A (IntAct/BioGRID) [PMID 32296183]; STX4 (IntAct/BioGRID) [PMID 25910212, 34079125]; STX5 (BioGRID) [PMID 34079125]; STX6 (BioGRID) [PMID 34079125]; STX7 (BioGRID) [PMID 34079125]; STYK1 (IntAct/BioGRID) [PMID 35384245]; SUCO (BioGRID) [PMID 34079125]; SUN1 (IntAct/BioGRID) [PMID 24375709, 34079125]; SUN2 (IntAct/BioGRID) [PMID 19933576, 30833792]; SUPT6H (BioGRID) [PMID 23443559]; SUZ12 (BioGRID) [PMID 24457600]; SYAP1 (BioGRID) [PMID 34079125]; SYNE1 (IntAct/BioGRID/HPRD) [PMID 12163176, 17462627, 34079125]; SYNE2 (IntAct/BioGRID) [PMID 12163176, 17462627, 34079125]; SYNE3 (BioGRID) [PMID 34079125]; SYNM (BioGRID) [PMID 34079125]; SYVN1 (BioGRID) [PMID 31056421]; TACC1 (BioGRID) [PMID 34079125]; TAF1 (BIND) [PMID 15899964]; TAOK2 (BioGRID) [PMID 34079125]; TAP1 (IntAct/BioGRID) [PMID 30833792]; TAPT1 (BioGRID) [PMID 34079125]; TBL1X (BioGRID) [PMID 17620012].
EMD interacts with TBL1XR1 (BioGRID) [PMID 17620012]; TBL2 (BioGRID) [PMID 34079125]; TBX3 (BioGRID) [PMID 27684187]; TCF23 (IntAct/BioGRID) [PMID 32296183]; TCF7L2 (IntAct/BioGRID) [PMID 30833792]; TCHP (BioGRID) [PMID 34079125]; TCTN2 (IntAct/BioGRID) [PMID 26638075]; TCTN3 (IntAct/BioGRID) [PMID 26638075]; TEK (IntAct/BioGRID) [PMID 35384245]; TEX2 (BioGRID) [PMID 34079125]; TEX264 (BioGRID) [PMID 34079125]; TGFB1 (BioGRID) [PMID 27684187]; TGOLN2 (IntAct/BioGRID) [PMID 29568061]; THRA (BioGRID) [PMID 17620012]; TIPARP (BioGRID) [PMID 35439318]; TLX1 (IntAct/BioGRID) [PMID 35140242]; TLX2 (IntAct/BioGRID) [PMID 35140242]; TLX3 (IntAct/BioGRID) [PMID 35140242]; TMCC3 (BioGRID) [PMID 34079125]; TMED10 (BioGRID) [PMID 35271311]; TMEM109 (BioGRID) [PMID 34079125]; TMEM131 (BioGRID) [PMID 34079125]; TMEM131L (BioGRID) [PMID 34079125]; TMEM17 (IntAct/BioGRID) [PMID 26638075]; TMEM174 (IntAct/BioGRID) [PMID 32296183].
EMD interacts with TMEM199 (BioGRID) [PMID 34079125]; TMEM200A (IntAct/BioGRID) [PMID 32296183]; TMEM201 (IntAct/BioGRID) [PMID 21610090, 32296183, 34079125]; TMEM209 (BioGRID) [PMID 34079125]; TMEM214 (BioGRID) [PMID 34079125]; TMEM216 (IntAct/BioGRID) [PMID 26638075]; TMEM237 (IntAct/BioGRID) [PMID 26638075]; TMEM259 (BioGRID) [PMID 32738194]; TMEM38B (BioGRID) [PMID 34079125]; TMEM43 (IntAct) [PMID 21391237]; TMEM52B (IntAct/BioGRID) [PMID 32296183]; TMEM63B (IntAct/BioGRID) [PMID 26496610]; TMEM80 (IntAct/BioGRID) [PMID 32296183]; TMEM9 (BioGRID) [PMID 34079125]; TMPO (BioGRID) [PMID 34079125]; TMT1A (BioGRID) [PMID 34079125]; TMX1 (BioGRID) [PMID 34079125]; TMX2 (IntAct/BioGRID) [PMID 32296183]; TMX4 (BioGRID) [PMID 34079125]; TNRC6A (BioGRID) [PMID 34079125]; TOMM22 (IntAct/BioGRID) [PMID 29568061]; TOR1AIP1 (BioGRID) [PMID 34079125]; TOR1AIP2 (BioGRID) [PMID 34079125]; TP53I11 (BioGRID) [PMID 34079125]; TPTE (IntAct/BioGRID) [PMID 27880917, 28330616].
EMD interacts with TRAF3IP3 (IntAct/BioGRID) [PMID 25416956, 25910212, 32296183]; TRIM13 (BioGRID) [PMID 34079125]; TRIM28 (BioGRID) [PMID 17620012, 29955894]; TRIM31 (BioGRID) [PMID 34650049]; TRIM37 (BioGRID) [PMID 33194618]; TRIM42 (IntAct/BioGRID) [PMID 25416956, 25910212]; TRIM67 (BioGRID) [PMID 36215168]; TRIP11 (BioGRID) [PMID 34079125]; TRPM7 (BioGRID) [PMID 34079125]; TTF2 (BioGRID) [PMID 34079125]; TUBA1A (IntAct/BioGRID) [PMID 27291054, 29568061, 34079125]; TUBA1C (BioGRID) [PMID 23443559]; TUBB (BioGRID) [PMID 23443559]; TUBB2A (BioGRID) [PMID 23443559]; TUBB3 (IntAct/BioGRID) [PMID 23443559, 27291054]; TUBB4B (BioGRID) [PMID 23443559]; TUBG1 (BioGRID) [PMID 34079125]; TUBGCP2 (BioGRID) [PMID 23443559]; TUBGCP4 (BioGRID) [PMID 23443559]; TYRO3 (IntAct/BioGRID) [PMID 35384245]; TYW1 (BioGRID) [PMID 34079125]; UBAC2 (IntAct/BioGRID) [PMID 22119785]; UBC (BioGRID) [PMID 16196087]; UBE2A (BioGRID) [PMID 28031328]; UBE2J1 (BioGRID) [PMID 34079125].
EMD interacts with UBE2O (BioGRID) [PMID 36273042]; UBIAD1 (BioGRID) [PMID 34079125]; UBXN4 (BioGRID) [PMID 34079125]; UBXN8 (BioGRID) [PMID 34079125]; UFL1 (BioGRID) [PMID 32807901, 34079125]; UNC93B1 (IntAct/BioGRID) [PMID 30833792]; USE1 (BioGRID) [PMID 34079125]; USO1 (BioGRID) [PMID 34079125]; USP20 (BioGRID) [PMID 34079125]; USP33 (BioGRID) [PMID 34079125]; USP7 (BioGRID) [PMID 34079125]; USP9X (BioGRID) [PMID 34079125]; UVSSA (BioGRID) [PMID 32355176]; VANGL1 (BioGRID) [PMID 33961781, 34079125]; VANGL2 (BioGRID) [PMID 34079125]; VAPA (BioGRID) [PMID 34079125, 35271311]; VAPB (IntAct/BioGRID) [PMID 25910212, 34079125, 34948065, 35271311]; VAV1 (BioGRID) [PMID 12755701]; VCAM1 (IntAct/BioGRID) [PMID 19738201, 22623428]; VDAC1 (IntAct/BioGRID) [PMID 29128334]; VEZT (BioGRID) [PMID 34079125]; VIRMA (BioGRID) [PMID 29507755]; VMA21 (BioGRID) [PMID 20360068]; VMP1 (BioGRID) [PMID 34079125]; VPS13A (BioGRID) [PMID 34079125].
EMD interacts with VPS13B (BioGRID) [PMID 34079125]; VRK1 (IntAct/BioGRID) [PMID 32707033]; VRK2 (BioGRID) [PMID 34079125]; VRK3 (BioGRID) [PMID 28927264]; WDR41 (BioGRID) [PMID 34079125]; WDR6 (BioGRID) [PMID 23443559]; WEE2-AS1 (BioGRID) [PMID 36123327]; WFS1 (BioGRID) [PMID 34079125]; WWOX (BioGRID) [PMID 30619736]; XRCC6 (BioGRID) [PMID 23443559]; YIF1A (BioGRID) [PMID 34079125]; YKT6 (BioGRID) [PMID 34079125]; YTHDC1 (BioGRID/HPRD) [PMID 12755701]; YWHAB (BioGRID) [PMID 17620012]; YWHAE (BioGRID) [PMID 17620012]; YWHAQ (BioGRID) [PMID 17620012]; ZBTB18 (IntAct) [PMID 35800763]; ZBTB2 (BioGRID) [PMID 33301849]; ZC3H18 (BioGRID) [PMID 29298432]; ZC3HAV1 (BioGRID) [PMID 34079125]; ZEB1 (BioGRID) [PMID 34462429]; ZFP1 (IntAct/BioGRID) [PMID 32296183]; ZFP57 (IntAct/BioGRID) [PMID 32296183]; ZFP64 (IntAct/BioGRID) [PMID 25910212]; ZMPSTE24 (BioGRID) [PMID 34079125].
EMD interacts with ZNF165 (IntAct/BioGRID) [PMID 25416956, 25910212]; ZNF217 (BioGRID) [PMID 27684187]; ZNF232 (IntAct/BioGRID) [PMID 25416956]; ZNF329 (IntAct/BioGRID) [PMID 32296183]; ZNF341 (IntAct/BioGRID) [PMID 32296183]; ZNF398 (IntAct/BioGRID) [PMID 32296183]; ZNF549 (IntAct/BioGRID) [PMID 32296183]; ZNF774 (IntAct/BioGRID) [PMID 32296183]; ZRANB1 (BioGRID) [PMID 35944360]; ZRANB2 (BioGRID) [PMID 17620012]; ZW10 (BioGRID) [PMID 34079125].
EMD is in a complex with ACTB (CORUM) [PMID 17620012]; API5 (CORUM) [PMID 17620012]; BANF1 (CORUM) [PMID 17620012]; BANF2 (CORUM) [PMID 17620012]; BCCIP (CORUM) [PMID 17620012]; C1QBP (CORUM) [PMID 17620012]; CDC37 (CORUM) [PMID 17620012]; CHD4 (CORUM) [PMID 17620012]; CKB (CORUM) [PMID 17620012]; CNN3 (CORUM) [PMID 17620012]; DDX39A (CORUM) [PMID 17620012]; DPY30 (CORUM) [PMID 17620012]; G3BP1 (CORUM) [PMID 17620012]; H1-1 (CORUM) [PMID 17620012]; H3C1 (CORUM) [PMID 17620012]; H3C10 (CORUM) [PMID 17620012]; H3C11 (CORUM) [PMID 17620012]; H3C12 (CORUM) [PMID 17620012]; H3C2 (CORUM) [PMID 17620012]; H3C3 (CORUM) [PMID 17620012]; H3C4 (CORUM) [PMID 17620012]; H3C6 (CORUM) [PMID 17620012]; H3C7 (CORUM) [PMID 17620012]; H3C8 (CORUM) [PMID 17620012]; HDAC1 (CORUM) [PMID 17620012].
EMD is in a complex with HDAC3 (CORUM) [PMID 17620012]; HDGF (CORUM) [PMID 17620012]; HNRNPK (CORUM) [PMID 17620012]; HNRNPL (CORUM) [PMID 17620012]; HNRNPU (CORUM) [PMID 17620012]; ILF3 (CORUM) [PMID 17620012]; IQGAP1 (CORUM) [PMID 17620012]; LEMD3 (CORUM) [PMID 17620012]; LMNA (CORUM) [PMID 17620012]; LMNB1 (CORUM) [PMID 17620012]; LMO7 (CORUM) [PMID 17620012]; LSM2 (CORUM) [PMID 17620012]; LSM8 (CORUM) [PMID 17620012]; MCM2 (CORUM) [PMID 17620012]; MCM4 (CORUM) [PMID 17620012]; MCM6 (CORUM) [PMID 17620012]; MED4 (CORUM) [PMID 17620012]; MYH9 (CORUM) [PMID 17620012]; MYO1E (CORUM) [PMID 17620012]; NMI (CORUM) [PMID 17620012]; PDCD4 (CORUM) [PMID 17620012]; RB1 (CORUM) [PMID 17620012]; RBL1 (CORUM) [PMID 17620012]; RBL2 (CORUM) [PMID 17620012]; RCOR1 (CORUM) [PMID 17620012].
EMD is in a complex with SAP130 (CORUM) [PMID 17620012]; SAP18 (CORUM) [PMID 17620012]; SIKE1 (CORUM) [PMID 17620012]; SMARCB1 (CORUM) [PMID 17620012]; SMARCC1 (CORUM) [PMID 17620012]; SMARCC2 (CORUM) [PMID 17620012]; SNRPD1 (CORUM) [PMID 17620012]; SPTAN1 (CORUM) [PMID 17620012]; SSB (CORUM) [PMID 17620012]; TBL1XR1 (CORUM) [PMID 17620012]; TBL1Y (CORUM) [PMID 17620012]; THRA (CORUM) [PMID 17620012]; TRIM28 (CORUM) [PMID 17620012]; YWHAB (CORUM) [PMID 17620012]; YWHAE (CORUM) [PMID 17620012]; YWHAQ (CORUM) [PMID 17620012]; ZRANB2 (CORUM) [PMID 17620012].